Phenotype: Migrating focal seizure
Species: Homo sapiens
Database: Human Phenotype Ontology gene annotations
Description: A migrating focal seizure is a seizure that involves different body parts, usually without overlap, in a consecutive manner so that the offset of a seizure in one part coincides with its onset in another, even shifting multiple times between the sides of the body. They can be associated with autonomic manifestations.
Identifier: HP:0032786
Synonyms: Migrating partial seizure
Parent terms: is a Focal-onset seizure

Genes with this phenotype in their diseases (1):
- GABRA5 (gamma-aminobutyric acid type A receptor subunit alpha5): developmental and epileptic encephalopathy, 79 (OMIM:618559, 1/1)
